GO term: negative regulation of receptor recycling
Species: Homo sapiens
Database: Gene Ontology annotations
Description: Any process that stops, prevents, or reduces the rate of receptor recycling.
Identifier: GO:0001920
Synonyms: down regulation of receptor recycling; down-regulation of receptor recycling; downregulation of receptor recycling
Parent terms: is a regulation of receptor recycling; is a negative regulation of macromolecule metabolic process; is a negative regulation of signaling
Regulates: negatively regulates receptor recycling
Aspect: biological process
Evidence codes: IBA biological aspect of ancestor; IDA direct assay; IMP mutant phenotype

Genes annotated directly (5):
- LDLR (low density lipoprotein receptor): involved in, IDA PMID:17452316
- TRAT1 (T cell receptor associated transmembrane adaptor 1): acts upstream of or within, IDA PMID:11390434 | involved in, IBA
- PCSK9 (proprotein convertase subtilisin/kexin type 9): involved in, IDA PMID:17452316; IDA (regulates transport of LDLR; occurs in hepatocyte; part of positive regulation of low-density lipoprotein particle receptor catabolic process; part of negative regulation of low-density lipoprotein particle clearance; part of negative regulation of receptor-mediated endocytosis involved in cholesterol transport) PMID:22848640
- AP1AR (adaptor related protein complex 1 associated regulatory protein): involved in, IMP PMID:19706427
- OPTN (optineurin): involved in, IMP PMID:22854040

Complexes and other annotated entities (1):
- LDLR-PCSK9 complex: involved in, IDA PMID:17452316
